Organism: Rattus norvegicus
Source: miRDB v6.0
Method: targets predicted by MirTarget, scored from 50 to 100; a score above 80 is most likely real

Predicted targets, score 80 to 90 (30):
- Ash1l (ASH1 like histone lysine methyltransferase)
- C1d (C1D nuclear receptor corepressor)
- C2h5orf34 (similar to human chromosome 5 open reading frame 34)
- Ca13 (carbonic anhydrase 13)
- Camk1d (calcium/calmodulin-dependent protein kinase ID)
- Capza1 (capping actin protein of muscle Z-line subunit alpha 1)
- Cd1d1 (CD1d1 molecule)
- Dcaf8 (DDB1 and CUL4 associated factor 8)
- Dmrta2 (DMRT-like family A2)
- Fzd4 (frizzled class receptor 4)
- Hdx (highly divergent homeobox)
- Il1a (interleukin 1 alpha)
- Inpp4a (inositol polyphosphate-4-phosphatase type I A)
- Mapkapk3 (MAPK activated protein kinase 3)
- Mier3 (MIER family member 3)
- Pitx2 (paired-like homeodomain 2)
- Pnn (pinin, desmosome associated protein)
- Ppa1 (inorganic pyrophosphatase 1)
- Ppp1cb (protein phosphatase 1 catalytic subunit beta)
- Sinhcaf (SIN3-HDAC complex associated factor)
- Strbp (spermatid perinuclear RNA binding protein)
- Tm2d3 (TM2 domain containing 3)
- Tmem208 (transmembrane protein 208)
- Tnrc6a (trinucleotide repeat containing adaptor 6A)
- Tnrc6b (trinucleotide repeat containing adaptor 6B)
- Usp33 (ubiquitin specific peptidase 33)
- Wdr26 (WD repeat domain 26)
- Xrn1 (5'-3' exoribonuclease 1)
- Zfand5 (zinc finger AN1-type containing 5)
- Zfp644 (zinc finger protein 644)

Predicted targets, score 90 to 100 (6):
Dclre1b Fzd8 Golga3 Has2 Hmgb2 Trub1

microRNA: rno-miR-448-5p
